Leydig Cells
Homo sapiens, Enrichr library PanglaoDB Augmented 2021

Set type: marker genes of a cell type
Resource: https://panglaodb.se/

Genes (145):
ABCA8, ACSBG1, ADAM21, ADGRF5, ADGRL4, ALDH1A1, ALDH1A3, AMOTL2, ANGPTL2, ANO1, AQP1, ASS1, BGN, C1QTNF1, C1QTNF5, C1R, C1S, CALB2, CALD1, CDH11, CDH5, CFD, COL12A1, COL14A1, COL16A1,
COL1A1, COL1A2, COL21A1, COL3A1, COL4A1, COL4A2, CPE, CPXM2, CRYAB, CXCL10, CXCL12, CXCL14, CYP11A1, CYP17A1, CYP19A1, CYP26B1, DCN, DHCR7, DLK1, DPT, EDNRA, EFEMP1, EFS, EGFR, EPAS1,
ESRRG, F10, FABP9, FAM114A1, FBLN1, FIBIN, FKBP9, FMO2, FMOD, FRZB, FZD4, GAS6, GATA4, GJA1, GPRC6A, HSD11B2, HSD17B3, HSD3B1, HSPB8, HTRA1, IGF1, IGF2, IGFBP3, IGFBP5, INHA,
INHBA, INSL3, ISLR, KDR, KIAA1217, KISS1, LAMA2, LAMB2, LCN2, LEP, LHCGR, LIFR, LMOD1, LUM, MAFB, MAOA, MAOB, MATN2, MEDAG, MLANA, MRGPRF, MXRA5, NOS1, NR5A2, OLFML3,
PAMR1, PARD3B, PARVA, PDE8A, PDGFRA, PDZRN3, PLAUR, PLPP3, PLSCR4, POSTN, PPP1R3C, PRICKLE2, PRLR, PTCH1, PTGDS, PTPN21, RARRES2, RASL12, RLN1, RLN2, RLN3, SASH1, SERPINA3, SERPING1, SH3D19,
SLC22A3, SLC9A8, SLCO2A1, SMOC2, SOD3, SPARCL1, STAR, SULT1E1, SVEP1, SYNPO, TAC1, TACC2, TEK, THBS2, TIMP3, TJP1, TMEM47, TNS2, VIT, YAP1
